Organism: Homo sapiens
Source: Enrichr library Rummagene transcription factors
Set type: gene sets mined from supplementary tables of open-access papers
Resource: https://rummagene.com/

Genes (32):
- ABCC4 (ATP binding cassette subfamily C member 4 (PEL blood group))
- ABHD2 (abhydrolase domain containing 2, acylglycerol lipase)
- ALDH1A3 (aldehyde dehydrogenase 1 family member A3)
- APPBP2 (amyloid beta precursor protein binding protein 2)
- BARD1 (BRCA1 associated RING domain 1)
- BCHE (butyrylcholinesterase)
- CDK8 (cyclin dependent kinase 8)
- CTBP1 (C-terminal binding protein 1)
- DBI (diazepam binding inhibitor, acyl-CoA binding protein)
- DDC (dopa decarboxylase)
- DHCR24 (24-dehydrocholesterol reductase)
- DNAJB9 (DnaJ heat shock protein family (Hsp40) member B9)
- ELL2 (elongation factor for RNA polymerase II 2)
- FKBP5 (FKBP prolyl isomerase 5)
- FN1 (fibronectin 1)
- GATA2 (GATA binding protein 2)
- HERC3 (HECT and RLD domain containing E3 ubiquitin protein ligase 3)
- IQGAP2 (IQ motif containing GTPase activating protein 2)
- KLK1 (kallikrein 1)
- KRT8 (keratin 8)
- LIFR (LIF receptor subunit alpha)
- MERTK (MER proto-oncogene, tyrosine kinase)
- MMP16 (matrix metallopeptidase 16)
- NDRG1 (N-myc downstream regulated 1)
- ODC1 (ornithine decarboxylase 1)
- PIK3R3 (phosphoinositide-3-kinase regulatory subunit 3)
- PTPRM (protein tyrosine phosphatase receptor type M)
- SEC24D (SEC24 homolog D, COPII component)
- SGK1 (serum/glucocorticoid regulated kinase 1)
- SORD (sorbitol dehydrogenase)
- TMPRSS2 (transmembrane serine protease 2)
- TPD52 (tumor protein D52)

Gene set: PMC7670929-mmc4.xlsx-Sheet1-Common AR Target Genes AR
Study: PMC7670929
